Cell type: Endo, Thymus
Species: Homo sapiens
Database: singleCellBase
Papers: A cell atlas of Human thymic development defines T cell repertoire formation
Tissue: Thymus

Markers, PMID 32079746 (20):
CD34 IFITM1 IFI27 EMP1 RNASE1 A2M AQP1 EMCN ESAM BCAM PECAM1 SPARCL1 PLVAP ACKR1 JAM2 NPDC1 CAV1 ADGRL4 RAMP2 TM4SF1
